division axis defective WBPhenotype:0001133
Caenorhabditis elegans, WormEnrichr library RNAi Phenotypes WormBase 2018

Set type: genes associated with a phenotype

Genes (10):
arx-1 ceh-43 dsh-2 let-526 mex-1 mig-5 pie-1 pos-1 sdn-1 src-1
